# COPII vesicle coat assembly

Organism: Xenopus laevis
Source: Gene Ontology annotations
Aspect: biological process
Evidence codes: IEA electronic annotation; ISS sequence or structural similarity

The addition of COPII proteins and adaptor proteins to ER membranes during the formation of transport vesicles, forming a vesicle coat.

Genes annotated directly (2):
- tfg.L (trafficking from ER to golgi regulator L homeolog): acts upstream of or within, IEA
- tfg.S (trafficking from ER to golgi regulator S homeolog): acts upstream of or within, IEA

Genes annotated directly: acts upstream of or within, ISS (4):
- cul3.L (cullin 3 L homeolog)
- cul3.S (cullin 3 S homeolog)
- klhl12.L (kelch like family member 12 L homeolog)
- pef1.L (penta-EF-hand domain containing 1 L homeolog)

Identifier: GO:0048208
Synonyms: COPII coating of ER-derived vesicle; COPII vesicle coat formation; COPII vesicle coating
Parent terms: is a vesicle coat assembly; is a protein-containing complex assembly; part of COPII-coated vesicle budding
